cellular response to toxic substance
Sus scrofa, Gene Ontology annotations

Any process that results in a change in state or activity of a cell (in terms of movement, secretion, enzyme production, gene expression, etc.) as a result of a toxic stimulus.

Identifier: GO:0097237
Parent terms: is a response to toxic substance; is a cellular response to chemical stimulus
Child terms with annotated genes: cellular response to mycotoxin (1); cellular detoxification (94)
Aspect: biological process
Evidence codes: IEA electronic annotation

Genes annotated directly: involved in, IEA (5):
- EDNRA (endothelin receptor type A)
- EDN1 (endothelin 1)
- PINK1 (PTEN induced kinase 1)
- TRPA1 (transient receptor potential cation channel subfamily A member 1)
- OPRD1 (opioid receptor delta 1)

Further genes annotated to more specific terms (95):
- CAT (catalase)
- GSTO1 (glutathione S-transferase omega 1)
- CPHL1 (ceruloplasmin and hephaestin like 1)
- ESD (esterase D)
- CLIC2 (chloride intracellular channel 2)
- GPX4 (glutathione peroxidase 4)
- ABCB6 (ATP binding cassette subfamily B member 6)
- GSTM3 (glutathione S-transferase mu 3)
- GPX8 (glutathione peroxidase 8 (putative))
- SOD3 (superoxide dismutase 3)
- MT3 (metallothionein 3)
- SESN1 (sestrin 1)
- ALDH1A1 (aldehyde dehydrogenase 1 family member A1)
- GDF1 (growth differentiation factor 1)
- GSTO2 (glutathione S-transferase omega 2)
- PRDX2 (peroxiredoxin 2)
- TP53INP1 (tumor protein p53 inducible nuclear protein 1)
- ADK (adenosine kinase)
- PRDX1 (peroxiredoxin 1)
- GPX2 (glutathione peroxidase 2)
- CLYBL (citramalyl-CoA lyase)
- GSTK1 (glutathione S-transferase kappa 1)
- CP (ceruloplasmin)
- PRDX4 (peroxiredoxin 4)
- SELENOT (selenoprotein T)
- CLIC1 (chloride intracellular channel 1)
- LPO (lactoperoxidase)
- MTARC1 (mitochondrial amidoxime reducing component 1)
- TXNRD1 (thioredoxin reductase 1)
- GPX7 (glutathione peroxidase 7)
- SLC22A2 (solute carrier family 22 member 2)
- GPX5 (glutathione peroxidase 5)
- AKR1A1 (aldo-keto reductase family 1 member A1)
- MAPDA (N6-Methyl-AMP deaminase)
- GATD1 (glutamine amidotransferase class 1 domain containing 1)
- SLC29A4 (solute carrier family 29 member 4)
- TPO (thyroid peroxidase)
- RAB40B (RAB40B, member RAS oncogene family)
- MGST1 (microsomal glutathione S-transferase 1)
- ALDH2 (aldehyde dehydrogenase 2 family member)
- SLC39A8 (solute carrier family 39 member 8)
- APOM (apolipoprotein M)
- AIFM2 (AIF family member 2)
- PRDX5 (peroxiredoxin 5)
- DUOX2 (dual oxidase 2)
- APOA4 (apolipoprotein A4)
- FABP1 (fatty acid binding protein 1)
- MB (myoglobin)
- LANCL1 (LanC like glutathione S-transferase 1)
- SLC11A1 (solute carrier family 11 member 1)
- EPX (eosinophil peroxidase)
- AMBP (alpha-1-microglobulin/bikunin precursor)
- ALDH3A1 (aldehyde dehydrogenase 3 family member A1)
- TXNRD3 (thioredoxin reductase 3)
- PRXL2A (peroxiredoxin like 2A)
- PNKD (PNKD metallo-beta-lactamase domain containing)
- A0A8W4FJQ9
- TXNRD2 (thioredoxin reductase 2)
- DUOX1 (dual oxidase 1)
- GPX6 (glutathione peroxidase 6)
- HAGHL (hydroxyacylglutathione hydrolase like)
- LTC4S (leukotriene C4 synthase)
- ATP7B (ATPase copper transporting beta)
- PRDX3 (peroxiredoxin 3)
- MPO (myeloperoxidase)
- A0A8W4F7Q6
- CYGB (cytoglobin)
- GSTA1 (glutathione S-transferase alpha 1)
- A0A287ASH7
- MGST2 (microsomal glutathione S-transferase 2)
- PTGS1 (prostaglandin-endoperoxide synthase 1)
- NXN (nucleoredoxin)
- RDH12 (retinol dehydrogenase 12)
- GPX1 (glutathione peroxidase 1)
- PRDX6 (peroxiredoxin 6)
- PTGS2 (prostaglandin-endoperoxide synthase 2)
- ADH4 (alcohol dehydrogenase 4 (class II), pi polypeptide)
- SESN2 (sestrin 2)
- SOD1 (superoxide dismutase 1)
- GSR (glutathione-disulfide reductase)
- SUCLA2 (succinate-CoA ligase ADP-forming subunit beta)
- RDH11 (retinol dehydrogenase 11)
- GPX3 (glutathione peroxidase 3)
- APOE (apolipoprotein E)
- SELENOS (selenoprotein S)
- SOD2 (superoxide dismutase 2)
- HAGH (hydroxyacylglutathione hydrolase)
- UPK3BL2 (uroplakin 3B like 2)
- PXDN (peroxidasin)
- ALOX5AP (arachidonate 5-lipoxygenase activating protein)
- CCS (copper chaperone for superoxide dismutase)
- AQP8 (aquaporin 8)
- ADH5 (alcohol dehydrogenase 5 (class III), chi polypeptide)
- SRXN1 (sulfiredoxin 1)
- UBIAD1 (UbiA prenyltransferase domain containing 1)
